Organism: Homo sapiens
Source: Enrichr library Rummagene kinases
Set type: gene sets mined from supplementary tables of open-access papers
Resource: https://rummagene.com/

Genes (176):
ABL1, ABO, ACIN1, ACOT1, ACOT2, ACSL6, ACY3, ADH5, ADH7, AGPAT4, AICDA, AKT1, AKT2, AKT3, ALDH3A2, AMY1A, AMY1B, AMY1C, AMY2A, AMY2B, ANAPC5, APIP, ARPC5, ARRB2, ATP1B3,
ATP6AP1, AVPR2, B3GAT2, BACE2, BAD, BBOX1, BID, CACNG6, CCL11, CCL13, CCL18, CCL3, CCL3L1, CCL3L3, CCL7, CCL8, CD40, CES5A, CFTR, CPEB1, CREBBP, CSNK1G3, CYP21A1P, CYP21A2, DDC,
DPM1, DPYS, ECHS1, F8, FCER2, FCSK, FPGT, FTMT, FZD6, GALNT14, GGT5, GLS, GLUL, GNG13, GP5, GPR35, GPX7, GSTA1, GSTA2, GSTA3, GSTA5, GTF2IRD1, GZMB, GZMH, H6PD,
HADHA, HLA-DMA, HLA-DMB, HS3ST3A1, ICOS, ICOSLG, IDH1, IFNG, IL12B, IL1B, IMPA1, INPPL1, INS, ITGA2B, JAK3, JMJD7-PLA2G4B, KIT, LCT, LDHB, MAP2K1, MAPK10, MAPK11, MAPK9, MDM2, MDM4,
MMP2, MT-ATP8, MT-CO3, MT-CYB, MYL7, NAGLU, NARS2, NEDD4L, NEUROD1, NME1-NME2, NME2, NME2P1, NOS2, NRAS, NRG3, NT5C, OR2D3, PARP2, PCCB, PCYT1A, PDGFD, PDGFRB, PECAM1, PGAM2, PIGY,
PLA2G10, PLA2G2E, PLA2G2F, PLA2G4A, PLA2G4B, PLA2G4E, PLA2G5, PLA2G6, POLD3, POLR2J, POLR2J2, POLR2J3, POLR2K, POLR3H, PPP1R12A, PPP3R1, PRKACB, PSAT1, RAC3, RAD51C, RB1, RBL1, RFNG, RNASEH2C, ROCK1,
RPA3, RPL37, RUFY1, RXRB, SEC11C, SHC4, SMPD4, SNAP47, SOD2, TG, TP53, TPM2, TUBA1B, UBE4A, UGT2B10, UGT2B11, UGT2B15, UGT2B17, UGT2B28, UGT2B4, UGT2B7, ULK1, WASL, WNT2B, XRN1,
XYLB

Set: PMC10119310-41598 2023 33059 MOESM4 ESM.xlsx-KEGG-geneset-AKT1 AKT1
Study: PMC10119310
